GO term: negative regulation of stress fiber assembly
Species: Gallus gallus
Database: Gene Ontology annotations
Description: Any process that stops, prevents, or reduces the frequency, rate or extent of the assembly a stress fiber, a bundle of microfilaments and other proteins found in fibroblasts.
Identifier: GO:0051497
Synonyms: down-regulation of stress fiber formation
Parent terms: is a negative regulation of actin filament bundle assembly; is a regulation of stress fiber assembly
Regulates: negatively regulates stress fiber assembly
Aspect: biological process
Evidence codes: IBA biological aspect of ancestor; IEA electronic annotation

Genes annotated directly (3):
- ARHGAP28 (Rho GTPase activating protein 28): involved in, IBA
- RHPN1 (rhophilin Rho GTPase binding protein 1): involved in, IBA
- RHPN2 (rhophilin Rho GTPase binding protein 2): involved in, IBA

Genes annotated directly: involved in, IEA (10):
INPP5K, ARHGAP6, DLC1, ARHGEF18, WASF2, PAK2, CGNL1, PHLDB2, MYOC, PIK3R1
